Organism: Homo sapiens
Source: ChEA3 tissue library, lung
Content: genes co-expressed with the factor in samples of this tissue

Co-expressed genes (300):
RAD21, TOPBP1, DHX9, ATAD2, TFAM, PARP1, TMPO, SELENOI, EIF3E, ZNF146, FAM199X, HTATSF1, NUDT21, UBA2, XPO1, NUP133, NDC1, ZHX1, FIGNL1, RRN3, NUP160, DSCC1, LBR, DEK, SSRP1,
DDIAS, RRM1, RBM27, FAR1, GINS1, API5, USP1, SET, DHX40, ENAH, SERBP1, URB2, CBLN2, CKAP5, DNA2, PCDHB5, ZFP91, PTPN11, SRP9, SMC4, RPL6, NUP153, LMNB1, MTMR2, KIF11,
GNAT3, MSTN, NAA50, IPO7, PCNA, VBP1, HS2ST1, TOP2A, KLHL23, RBM12, JADE3, ELP1, U2SURP, MATR3, SMC2, INTS2, DMRT2, ZNF664, PPP1CC, CEP57, PLK4, NUP205, DHX15, TOMM70, FAM20B,
NUP50, ECT2, SIX2, NKRF, NETO2, TAS2R42, CDK1, FECH, CCT8, ZBTB39, SRSF1, CDC7, TOP2B, NCAPG, HNRNPL, FUBP1, H2BW1, NUCKS1, B4GALNT4, UBTF, CEBPZ, KIF14, GAL, FMC1-LUC7L2, TDG,
GID8, EPRS1, RFWD3, PRC1, STRN, ADNP2, MCM2, IPO5, SYNCRIP, SF3B3, GSR, RPS7, RYK, RCC2, BCRP9, DLAT, ZBTB33, FANCI, TAF5L, RP11-415I12.2, KDM1A, SPAST, SMARCAD1, SUPT16H, FBXO45,
CENPF, NSD2, TAF4, HSPD1, FEN1, TAS1R3, TTK, URI1, TRPM5, BLM, NONO, HLTF, CCT5, HDAC2, NUDCD1, TMEM123, ZNF512B, IARS2, KPNB1, ILF3, WDCP, ABCB10, MCM4, SEPHS1, PRPS2,
RBBP7, SMC3, KCNIP4, EIF3H, PAICS, ICE1, DTL, KIF15, DHX33, SASS6, MRPS35, SPAG5, DCAF12L2, PPIL1, NAA15, KCTD3, LIN9, SLC6A10P, MAGEF1, KNTC1, MTA2, EPHA7, NUP210, ASCL2, RABEP1,
HSPA9, TCFL5, GNPNAT1, ASPM, ZWINT, XRCC5, KHDRBS1, CNOT1, MSH2, CCT2, IPO9, MCM6, ZNF614, SNX5, USP7, ALKBH8, LRATD2, YWHAZ, CSE1L, RP11-83M16.4, PLEKHG4, ARHGAP11A, CSH2, CENPE, EIF4B,
PPP4R3A, WDHD1, BAZ1B, HNRNPA1, NACA, TFDP1, NKAPD1, PHKA1, GTF3C3, KCNQ4, RAD23B, ANAPC1, AHCTF1, CAPRIN1, BCLAF1, SQLE, EPOP, TPR, POLR2B, CTD-2318O12.1, TAS2R38, MALT1, YTHDF1, IARS1, POU2AF2,
BUB1B, RFC4, RRP1B, ANKIB1, RAC3, VMA21, ACTL6A, SLC35F2, HMMR, PRMT3, CBX2, RP11-381E24.1, INTS7, ETAA1, HEPACAM2, RPS17, SMG8, DARS2, ZDHHC23, HAUS6, EIF2S3, LPGAT1, EEF1G, TCEA1, CBX1,
HACD2, XPO7, NEMP1, NARS1, RANBP6, MIB1, RP11-434C1.4, SAE1, XPOT, CDC25A, RP4-595K12.2, TLK2, RACGAP1, NMU, RPS3A, PIP4K2B, ERI2, RP11-20I20.1, RPL27, SS18L1, JRKL, RGS13, RPS24, HNRNPA3, FAM169A,
YWHAQ, MCMBP, UTP23, TARS1, MIS12, LAPTM4B, OPA1, YBX1, CH507-9B2.5, RUMY2, SLC38A1, ATP13A3, ABCE1, OLIG2, RUMY3, RPRD1A, SMC1A, FAM168B, LIG1, VIRMA, ZBTB6, SPIN4, RPLP0, IRAG2, DESI2

Transcription factor: THAP12 (THAP domain containing 12)
